Brugada syndrome
Homo sapiens, Orphanet rare diseases and associated genes

A cardiac disorder characterized on electrocardiogram (ECG) by ST segment elevation with a coved aspect on the right precordial leads, and a clinical susceptibility to ventricular tachyarrhythmias and sudden death occurring in the absence of overt myocardial abnormalities.

Identifier: ORPHA:130
Parent terms: is a Genetic cardiac rhythm disease

Associated genes (22):
- SCN10A (sodium voltage-gated channel alpha subunit 10): candidate gene tested, (not yet assessed) PMID:24998131 PMID:25691538
- CACNA2D1 (calcium voltage-gated channel auxiliary subunit alpha2delta 1): candidate gene tested, (not yet assessed) PMID:20301690 PMID:20817017 PMID:17224476
- SCNN1A (sodium channel epithelial 1 subunit alpha): candidate gene tested, (not yet assessed) PMID:30821013
- RANGRF (RAN guanine nucleotide release factor): candidate gene tested, (not yet assessed) PMID:24142675
- AKAP9 (A-kinase anchoring protein 9): candidate gene tested, (not yet assessed) PMID:27707468 PMID:25016126
- GPD1L (glycerol-3-phosphate dehydrogenase 1 like): candidate gene tested, (not yet assessed) PMID:20301690
- SLMAP (sarcolemma associated protein): candidate gene tested, (not yet assessed) PMID:20301690 PMID:23064965
- CACNB2 (calcium voltage-gated channel auxiliary subunit beta 2): candidate gene tested, (not yet assessed) PMID:20301690
- SCN5A (sodium voltage-gated channel alpha subunit 5): disease-causing germline mutation(s), PMID:20301690
- KCNE5 (potassium voltage-gated channel subfamily E regulatory subunit 5): candidate gene tested, (not yet assessed) PMID:21493962
- SCN2B (sodium voltage-gated channel beta subunit 2): candidate gene tested, (not yet assessed) PMID:23559163 PMID:30821013
- KCNE3 (potassium voltage-gated channel subfamily E regulatory subunit 3): candidate gene tested, (not yet assessed) PMID:20301690
- ABCC9 (ATP binding cassette subfamily C member 9): candidate gene tested, (not yet assessed) PMID:24439875
- KCND3 (potassium voltage-gated channel subfamily D member 3): candidate gene tested, (not yet assessed) PMID:21349352 PMID:20301690
- CACNA1C (calcium voltage-gated channel subunit alpha1 C): candidate gene tested, (not yet assessed) PMID:20301690
- PKP2 (plakophilin 2): candidate gene tested, (not yet assessed) PMID:27085656
- SCN3B (sodium voltage-gated channel beta subunit 3): candidate gene tested, (not yet assessed) PMID:20301690
- SCN1B (sodium voltage-gated channel beta subunit 1): candidate gene tested, (not yet assessed) PMID:20301690
- TRPM4 (transient receptor potential cation channel subfamily M member 4): candidate gene tested, (not yet assessed) PMID:23382873 PMID:20301690
- SEMA3A (semaphorin 3A): candidate gene tested, (not yet assessed) PMID:30821013
- KCNJ8 (potassium inwardly rectifying channel subfamily J member 8): candidate gene tested, (not yet assessed) PMID:22056721 PMID:20301690
- HCN4 (hyperpolarization activated cyclic nucleotide gated potassium channel 4): candidate gene tested, (not yet assessed) PMID:20301690
